Organism: Mus musculus
Source: miEAA, miRPathDB GO Biological process mature

microRNAs (2):
- mmu-miR-127-3p
- mmu-miR-582-3p

microRNA set: cellular response to transforming growth factor beta stimulus
